MUC15 (Homo sapiens): relations recorded in curated interaction databases

MUC15 interacts with CD3E (IntAct/BioGRID) [PMID 32296183]; CDS1 (IntAct/BioGRID) [PMID 26186194, 28514442, 33961781]; CNR2 (IntAct/BioGRID) [PMID 32296183]; CORO1A (BioGRID) [PMID 33961781]; FCRL4 (IntAct/BioGRID) [PMID 26186194, 28514442, 33961781]; LAMP2 (IntAct) [PMID 32814053]; SH3GLB1 (IntAct) [PMID 32814053].